Organism: Canis lupus familiaris
Source: Gene Ontology annotations
Aspect: molecular function
Evidence codes: IBA biological aspect of ancestor; IEA electronic annotation

Genes annotated directly (3):
- GABBR1 (gamma-aminobutyric acid type B receptor subunit 1): enables, IEA
- GABBR2 (gamma-aminobutyric acid type B receptor subunit 2): enables, IEA
- GPR156: enables, IEA; IBA

GO term: G protein-coupled GABA receptor activity
Combining with the amino acid gamma-aminobutyric acid (GABA, 4-aminobutyrate) and transmitting the signal across the membrane by activating an associated G-protein; promotes the exchange of GDP for GTP on the alpha subunit of a heterotrimeric G-protein complex.
Identifier: GO:0004965
Synonyms: G-protein coupled GABA receptor activity
Parent terms: is a G protein-coupled receptor activity; is a GABA receptor activity
